Organism: Mus musculus
Source: MSigDB 2026.2.Mm, Mammalian Phenotype Ontology

Members (15):
- Arfgef1 (ARF guanine nucleotide exchange factor 1)
- Arhgap35 (Rho GTPase activating protein 35)
- Bhlhe22 (basic helix-loop-helix family, member e22)
- Celsr3 (cadherin, EGF LAG seven-pass G-type receptor 3)
- Draxin (dorsal inhibitory axon guidance protein)
- Epha4 (Eph receptor A4)
- Fbxo45 (F-box protein 45)
- Fzd3 (frizzled class receptor 3)
- Gli3 (GLI-Kruppel family member GLI3)
- Hesx1 (homeobox gene expressed in ES cells)
- Klf7 (Kruppel-like transcription factor 7 (ubiquitous))
- Map3k12 (mitogen-activated protein kinase kinase kinase 12)
- Mycbp2 (MYC binding protein 2, E3 ubiquitin protein ligase)
- Tmem67 (transmembrane protein 67)
- Tubb2b (tubulin, beta 2B class IIB)

Set: MP_ABSENT_ANTERIOR_COMMISSURE
absence of a round bundle of nerve fibers that crosses the midline of the brain near the anterior limit of the third ventricle
Exact source: MP:0008227
